Organism: Homo sapiens
Source: Harmonizome dataset GO Biological Process Annotations
Set type: biological process
Association: gene-biological process associations from curated gene annotations
Measurement: association by literature curation

Genes (11):
- ACTN4 (actinin alpha 4)
- ANK3 (ankyrin 3)
- ATP1B1 (ATPase Na+/K+ transporting subunit beta 1)
- CHP1 (calcineurin like EF-hand protein 1)
- DMD (dystrophin)
- DRD4 (dopamine receptor D4)
- GLRX (glutaredoxin)
- SLC9A1 (solute carrier family 9 member A1)
- TESC (tescalcin)
- WNK2 (WNK lysine deficient protein kinase 2)
- WNK3 (WNK lysine deficient protein kinase 3)

Gene set: positive regulation of sodium ion transmembrane transporter activity
Any process that activates or increases the frequency, rate or extent of sodium ion transmembrane transporter activity. (Gene Ontology, GO_2000651)
Link: http://amigo.geneontology.org/amigo/term/GO:2000651
